autosomal recessive spinocerebellar ataxia 17
Mus musculus, Alliance of Genome Resources disease annotations

An autosomal recessive cerebellar ataxia that has material basis in homozygous mutation in the CWF19L1 gene on chromosome 10q24.

Identifier: DOID:0080064
Synonyms: CWF19L1-RELATED CONDITION; SCAR17
Parent terms: is a autosomal recessive cerebellar ataxia
Evidence codes: IEA electronic annotation

Associated genes (1):
- Cwf19l1 (CWF19 like cell cycle control factor 1): implicated via orthology, IEA based on CWF19L1 (Hsa)
